Organism: Homo sapiens
Source: DSigDB
Evidence: ChEMBL activity

Targets (2):
- CYP1A2 (cytochrome P450 family 1 subfamily A member 2): AC50 3981.07 nM; AC50 1584.89 nM
- CYP2D6 (cytochrome P450 family 2 subfamily D member 6 (gene/pseudogene)): AC50 2511.89 nM; Potency 2511.9 nM

Compound: chlorprothixene
